# wing and notum subfield formation

Organism: Drosophila melanogaster
Source: Gene Ontology annotations
Aspect: biological process
Evidence codes: IGI genetic interaction; IMP mutant phenotype

The regionalization process that subdivides the wing imaginal disc into the wing and notum (body wall) subfields, thus determining whether cells ultimately differentiate wing or notum-specific structures.

Genes annotated directly (6):
- dpp (decapentaplegic): involved in, IMP PMID:12135920
- dsh (dishevelled): involved in, IMP PMID:16414040
- sgg (shaggy): involved in, IMP PMID:16414040
- Dr (Drop): involved in, IMP PMID:16093324
- Raf (Raf oncogene): involved in, IGI with wg PMID:10860999
- Egfr (Epidermal growth factor receptor): involved in, IMP PMID:10860999

Further genes annotated to more specific terms (7):
ara, msk, rho, salm, tup, vn, wg

Identifier: GO:0035309
Parent terms: is a regionalization; part of wing disc development
Child terms with annotated genes: notum cell fate specification (5); wing cell fate specification (3)
